Organism: Caenorhabditis elegans
Source: Alliance of Genome Resources disease annotations
Evidence codes: IEA electronic annotation

Associated genes (2):
- hxk-2 (Phosphotransferase): implicated via orthology, IEA based on HK1 (Hsa)
- hxk-3 (Phosphotransferase): implicated via orthology, IEA based on HK1 (Hsa)

Disease: retinitis pigmentosa 79
A retinitis pigmentosa that has material basis in heterozygous mutation in the HK1 gene on chromosome 10q22.
Identifier: DOID:0061108
Synonyms: RP79
Parent terms: is a autosomal dominant disease; is a retinitis pigmentosa
